Human betaherpesvirus 6 U37 (gene: U37)
Homo sapiens, Enrichr library Virus-Host PPI P-HIPSTer 2020

Set type: human proteins that interact, or are predicted to interact, with a virus or viral protein
Resource: http://phipster.org/

Genes (19):
ARHGEF4, BAG3, CDK2, CSNK2A1, ELAVL1, GRB2, SFN, SRC, STAT1, STAT3, TERF1, TERF2, TRIB3, YWHAB, YWHAE, YWHAG, YWHAH, YWHAQ, YWHAZ
